# quantitative

Organism: Homo sapiens
Source: Harmonizome dataset GeneRIF Biological Term Annotations
Set type: biological term
Association: gene-biological term associations from literature-supported statements describing functions of genes
Measurement: association by literature curation

Genes (414):
CEBPB, TLR8, MDM2, TRIM33, GRM5, KLF14, AVPR1A, EDN1, IL10, ZAP70, TSPO, CEACAM5, HSPA4, NEWENTRY, CLPTM1L, DAPK1, AP1M2, ACE, CASP10, MDK, MIR126, PFKM, MBL2, LRP1B, SULT1E1,
GHRL, SHH, ABL1, AURKA, MIA, CR1, CDK4, SSTR2, IGF1R, GRIN2B, VHL, BRCA2, MC2R, IL15, CD40LG, NOS1, TAS2R38, ACTN3, ELANE, DRD4, PROM2, EPCAM, NPPB, IGF1, MX1,
CHEK2, REN, VEGFA, GRIN1, CEBPA, HBFQTL4, CD34, MAPT, GRIK2, HGS, SLC6A4, CTNNB1, LPA, TNFSF11, SULT1A1, TERT, SLC6A3, SCA20, SPTA1, CDH1, SMG1, OGG1, APOA5, FTO, CDH16,
BIRC5, PTGS2, CDKN1C, CYP19A1, LEP, CCR5, MMP9, FMR1, FABP7, SLC6A2, TLR10, CHRNB4, DCDC2, AZF1, CYP2C9, CD2, VDR, EDNRB, MGMT, BCR, ESRP1, CREB1, HMGA2, ALK, HSPD1,
CNTNAP2, MLANA, NOS1AP, F11, STAT6, GADD45A, IQGAP1, BACE1, HAX1, C4A, ARG1, CDK7, INSIG2, CD274, FGA, MEFV, POLG, AGTR1, BMP7, ATP7B, HIF1AN, GNAS, GP1BA, MECP2, XIST,
PKLR, KDM5C, SMARCB1, BUB1B, SRC, NTM, CD19, WAS, PLAU, APOE, TIMP1, MEF2C, PBX1, IGFBP1, C4B, GNAQ, CDC42, SPARC, PLAT, PPP2R2B, TNF, IL2, SULT1A3, ERBB2, IL15RA,
GLRB, CHI3L1, FDFT1, PZP2P, MYC, CYP2D6, BUB1, TGFB2, SERPINE1, POMC, PRKN, PDCD6IP, SNAP25, NR1H3, MYBPC3, KLK15, RNF123, CYP11B1, TP53BP1, F9, PLTP, MMP2, HDGF, IRX4, GCH1,
AHR, AMACR, MAL, NTF3, GCKR, TGFBR1, LTBP2, TARDBP, PROM1, HNRNPA1, CEACAM1, TG, PZP, C1QTNF5, F2RL3, RXFP1, IL1B, GDF11, GAPDH, GRIN2A, KRT18, HRH3, CALY, CDKN1B, GFI1,
UPF2, GPT, GRXCR1, TFPI2, NKX2-1, MKI67, MB, DAZ1, SPTBN1, ANK2, MAPK8, IL1RN, A4GALT, LCK, GGCX, FGFR3, ERCC1, TP53, AR, CXCR4, SOX10, SOX8, TIMP2, MLH1, PHF11,
DRD1, TGFB1, ANTXR1, GALNS, BGLAP, FOXP3, MIR224, CSF1R, KRT20, ATP6V0A1, SMN1, PPARG, TNFRSF11B, PAX6, GRIA2, CTSG, PTH, DRD2, MTPAP, PGR, IL17A, DRD3, CYP3A4, MBP, LYPLAL1,
CAPN10, VKORC1, CFTR, BDKRB2, DNMT3A, MME, ADRB2, ABCB1, BMP2, DISC1, MAL2, KLK7, IL16, QPCTL, GSTP1, EDNRA, DUX4L1, AKR1B1, MUC1, VWF, PHB1, NAT1, TRIM5, CYP11B2, JAK2,
BMP5, NR3C1, AMBP, CD22, PPARGC1B, VIP, MAOA, F10, FAS, AKT1, FGFR2, ADAMTS13, MAPK1, DKK1, FOXC1, KCNJ12, CBS, APP, RASSF1, PYY, FOXA2, MS4A1, CALU, PON1, WNT5A,
IL22, CTLA4, KRT19, CRK, RBMY1A1, RHBDD2, CYP1A2, AGO2, WRN, TNFRSF11A, KCNJ2, ENPP1, CALR, SDC2, TIMMDC1, CD33, FCGR1A, RRM2, KIAA0319, PALLD, IL2RA, BLOC1S1, KCNJ4, KMT2C, ITGB3,
TXN, INS, ITGB2, SMN2, NF2, FASLG, PRL, PADI4, CD58, GPX8, IL6, NOXO1, NOS3, CYP1A1, AIRE, FAM13A, BLM, EIF3E, KRAS, TCF7L2, RASL11A, TREM1, FOXL2, HAMP, CYBA,
CHGA, ADIPOQ, APOA2, PALB2, F7, BCL2, EPAS1, FAAH, PRAME, PLAUR, HOXD3, ATP7A, MC4R, ESR1, VDAC1, RYR1, NFATC2, SLC4A1, MYCN, PRSS8, IDS, NRG3, PTEN, NOXA1, IGF2,
CYP4F2, TSG101, PAFAH1B1, UPF1, GUCY2C, PROS1, MALAT1, EGFR, TOP2A, SOX9, NPM1, CDK5R1, SNCA, ALOX15, F8, CNTNAP4, OCA2, RSF1, ATP13A2, MECOM, CRP, APC, NF1, ESR2, EN2,
ITGA2B, AHSG, CD4, SLC11A1, LPIN1, NCAM1, MAOB, GLRA2, VPS4B, TNNT2, SPRR3, F5, BIN1, FTL
